Gene set: GOBP_REGULATION_OF_OXIDATIVE_PHOSPHORYLATION
Species: Homo sapiens
Database: MSigDB 2026.2.Hs, GO biological process
Description: regulation of oxidative phosphorylation
Exact source: GO:0002082

Members (22):
ABCD1 ACTN3 AK4 ATP7A COXFA4L2 ETFRF1 MACROH2A1 MIR210 MLDHR MLXIPL NUPR1 PINK1 PPIF RHOA SHMT2 SIRT3 SLC25A33 SNCA TEFM TNF UQCC2 VCP
